# NONHSAG049342

Organism: Homo sapiens
Source: miEAA, NPInter mature

microRNAs (6):
hsa-miR-129-2-3p, hsa-miR-129-5p, hsa-miR-29a-5p, hsa-miR-29b-2-5p, hsa-miR-330-3p, hsa-miR-409-5p
